Gene set: hsa-miR-3909
Species: Homo sapiens
Database: Harmonizome dataset TargetScan Predicted Conserved microRNA Targets
Link: http://www.targetscan.org/cgi-bin/targetscan/vert_70/targetscan.cgi?mirg=hsa-miR-3909
Set type: microRNA
Association: target gene-microRNA associations predicted using conserved miRNA seed sequences
Measurement: association by computational motif search

Genes (183):
TMEM98 DERL2 TM9SF3 RGS16 MYO7A RHBDL2 SLITRK4 PTGFRN RING1 DHX15 CHM CASD1 OSBP ZNF677 CACUL1 MDFI RDH16 PBX2 RAPH1 FAM107B ITGB3 HAUS6 SACK1A RBM25 KCNC1
MKS1 MXI1 GRAP TTC39C CSTPP1 NEO1 SCARA5 RGS7 ZBTB1 PDIA3 PGAP1 ZNRF2 ARIH1 HAPSTR1 NFIX PMFBP1 SLC41A1 FAM171A1 MAPK13 ADO GRIA4 CNTN5 DYNLT5 NAB2 CLOCK
MMP17 HDGF PIF1 FOXP4 HAND2 USP19 EP300 TBC1D22B ATRNL1 CBL NR5A1 EVL PDSS2 EBF4 FOXN1 PRDM7 LTBP2 FGF1 STK38L MAZ EIF4EBP2 MAPRE1 LRRC8E URB1 RASAL2
EXO5 PSMD5 FGB POLR3H TMEM184B MEF2C GATC DAAM2 MEIS2 ATP10B CTDSP2 ELMO2 STX1B ARID5B DNAJB11 KPNA1 NUDT11 SFMBT1 GSK3B GABRA4 TSEN54 STK4 DLGAP4 DEDD2 PRDM4
SLC68A1 RUNDC3A PSEN1 DCX TIMM23 BTBD3 HES5 SUMO3 SUPT7L STAG2 MAPK1 RHEB KIAA0232 FAM114A1 ARX CIAO1 ZNF322 NLN FAM13A ETFBKMT MAP1A DPYSL2 RREB1 PLA2G2F ISL2
CSNK1G1 HIF1AN PI4K2A CD300LG RASSF10 CLYBL IP6K1 OLA1 CANX NSL1 HK2 PEG10 ZNRF1 TENT5C SFN DIPK2B SECISBP2L PPP2R2A CSK GIGYF2 IL27RA ADCY5 MAP2K7 DLGAP2 ERP44
RAB1B MPRIP CSMD2 TFAP2B ESS2 KLHL18 LARP1B XPR1 ALX4 NRARP HPSE SLC43A2 CTIF JCAD UBALD1 FRAT2 TACR1 CDON DCP2 RBM15B ZC3H12C TTL NFYC EIF4E3 SCUBE3
KCNA1 PHETA1 SLC8A2 ASB1 IPO9 LCOR SCAI PTGS1
